# acetoacetate-CoA ligase activity (GO:0030729)

Organism: Mus musculus
Source: miEAA, GO Annotations indirect mature

microRNAs (1):
mmu-miR-124-3p
